# Ehlers-Danlos syndrome periodontal type 1

Organism: Xenopus tropicalis
Source: Alliance of Genome Resources disease annotations
Evidence codes: IEA electronic annotation

An Ehlers-Danlos syndrome that is characterized by an Ehlers-Danlos syndrome phenotype combined with severe periodontal inflammation and that has material basis in heterozygous mutation in the C1R gene on chromosome 12p13.

Associated genes (2):
- c1r (complement C1r): implicated via orthology, IEA based on C1R (Hsa)
- c1rl (complement C1r-A subcomponent-like): implicated via orthology, IEA based on C1R (Hsa)

Identifier: DOID:0080986
Synonyms: C1R-RELATED CONDITION; EDS8; EDSPD1; EDS VIII; Ehlers-Danlos Syndrome, Periodontitis Type; Ehlers-Danlos Syndrome, Periodontosis Type
Parent terms: is a autosomal dominant disease; is a Ehlers-Danlos syndrome; is a periodontitis
